GO term: homologous chromosome orientation in meiotic metaphase I
Species: Candida dubliniensis CD36
Database: Gene Ontology annotations
Description: The cell cycle process in which the sister centromeres and kinetochores of one chromosome are fused and orientated so the chromosomes attach to microtubules that emanate from the same spindle pole. This process ensures that homologous l chromosomes are segregated at anaphase of meiosis I.
Identifier: GO:0031619
Parent terms: is a chromosome localization; part of meiotic metaphase I homologous chromosome alignment
Aspect: biological process
Evidence codes: IEA electronic annotation

Genes annotated directly (1):
- SPO11 (Spo11p): acts upstream of or within, IEA
